# mmu-miR-30c-5p

Organism: Mus musculus
Source: RegNetwork

Targets (1264):
Irs1, Sack1f, Gnai1, Ube2d2a, Ptpn21, Hic2, Hoxa11, Stmn1, Dhx30, Dcp2, Trp53inp1, Fst, Ythdf3, Gnaq, Srsf7, Pex3, Nacc2, Man1b1, Sbk1, Rgcc, Prrt2, Zbtb18, Gda, Kctd5, Slc41a2,
Ell, Slc5a3, Elavl2, Fyn, Gadd45gip1, Rspo3, Ascc3, Cnst, Prtg, Gxylt1, Zcchc2, Chic1, Sgk3, Dagla, Tgfbr1, Ankrd17, Zfyve26, Dgkz, Nus1, Sbno1, Clec14a, Ocln, Xpr1, Lpar3, Lonrf1,
Il1a, Ppid, Zcchc24, Nhlh2, Mnt, Mzt1, St8sia4, Rab27b, Slc30a4, Gpt2, Igsf3, Ubn2, Plgrkt, Nfyb, Zfp143, Esco1, Vav3, Proser1, Usp2, Asap1, Egflam, Sel1l, Ldhb, Urm1, Sox30,
Azin1, Gatm, Actr1a, Zbtb10, 9330159F19Rik, Golga4, Elmod2, Ywhag, Katnbl1, Mecp2, Nrxn3, Myo5a, Slc35f4, Smap1, Bcl2l11, Nanos1, Avl9, Rabl6, Iffo2, Tab3, Stk35, Sh2b3, Nr2f2, Brwd1, Slc7a10,
Ythdc1, Map3k13, Rnmt, Cyp4f39, Bach1, Fgf20, Osbpl8, Hoxa1, Ctnnd2, Frmpd1, Chd5, Rab11a, Zfhx3, Retreg3, Mfsd11, Orc2, Ankrd52, Chst12, Slc35f1, Dlgap1, Elovl5, Rrad, Atg5, Insyn2a, Sucla2,
Snx30, Tulp4, Ednra, Mcf2l, Impact, Scn8a, Nrbf2, Nrk, Mtfr1, Meox2, Nr6a1, Slc1a2, Eva1c, Stk39, Pak5, Ovol2, Slc38a7, Ppargc1a, Zfp36l2, Trim33, Tent4b, Ptp4a1, Hmgb3, Gabrb1, Epc1,
Plxna2, Ngdn, Zfp280b, Lpp, BC030336, Asah1, Dhx40, Ptpn13, Glce, Tnrc6b, Smarcc2, Hycc1, Tbc1d15, Gmnc, Ankrd63, Rapgef2, Pxn, Csnk1g1, Ube2d3, Ipmk, Eda, Celf5, Idh1, Btbd10, Celf2,
Zbtb39, Trpm4, Gna13, Osbpl1a, Lmnb1, Smc1a, Pcdh19, Upf2, Necap1, Htra1, Prkra, Pank3, Ube3c, Dlg5, Tmem62, Fam91a1, Garre1, Celf3, Cyp24a1, Foxg1, Plekhm3, Gli2, Grm5, Ott, Lrrc8d,
Nfib, Ubn1, Susd6, Adrb2, C9orf72, Eno2, Sobp, Washc4, Dock4, Abl2, Mapre1, Sema7a, Lmbr1l, Rpgrip1l, Klhl41, Cul2, Pip4k2a, Tmem161b, Cfl2, Hdac3, Zfp148, Dennd2c, Zdhhc17, Dexi, Pik3cd,
Dock7, Ahnak, Spen, Ephb2, Epb41, Jarid2, Fam13c, Zdhhc21, Fbxo45, Prickle1, Nr3c1, Samd8, Ccdc120, Tlcd4, Adam19, Mttp, Rubcnl, Gas2, Snx2, Pramel13, Prdm1, Gramd2b, Frmd4a, Stxbp6, Slc39a11,
U2af2, Slc39a10, Hipk1, Wwtr1, Tet1, Mkrn3, Lrrk2, Rc3h2, Sdad1, Usp45, Xkr4, Frmd6, Gtf2e2, Arpp21, Ifi213, Arid3a, Galnt1, Afap1l2, Supt20, Cpeb3, Gprc5c, Atp6v0d1, Becn1, Klf8, Fam131b,
Dip2b, Syn2, Lhx8, Hlf, Cry2, Msi2, Adgra3, Psmd7, Scn9a, Kif5b, Prrx1, Ccnt2, Zfx, Lifr, Nrp2, Tnik, Xlr, Calcr, Hsph1, Haus4, Qki, Rbm25, Jakmip2, Kcnmb2, Gramd2a,
Kctd7, Psen2, Sapcd2, Dse, Ube2j1, Rap2c, Tent2, Aggf1, 0610025J13Rik, Scn2a, Bdp1, Fnip2, Arid4a, Spast, Asb3, Gtf2h1, Celf1, Chd1, Gmeb1, Gpr157, Bach2, Sh3rf1, Dnaaf6, Slain1, Setd7,
Mmrn1, Npr3, Tbx22, Srsf10, Rabgap1l, Kat6a, Igf2r, Tmod2, Fubp3, Rbsn, Sec14l2, Scml2, Fryl, Nap1l3, Igsf1, Ttll7, Flvcr1, Bcl6, Papola, Rpn2, Setd3, Rab32, Tmem33, Plch1, Golm2,
Jade2, Lrrc15, Plppr4, Zic2, Tcp11l2, R3hdm1, Flvcr2, Tnrc6c, Gzf1, Zfp706, Dcun1d3, Gnao1, Cep41, Atp8b2, Adam10, Esrrg, Det1, Arf4, Plagl2, Eif4a2, Pus10, Ccser1, Zfp275, Ccne2, Galr1,
Peli1, Lrrfip2, Fcho2, Pdcl, Zfp174, Tm9sf3, Ccdc178, Cdk19, Tmed2, Amer1, Mobp, Cpne8, Nlgn1, Faf2, Miip, Sgcb, Rasa2, Snai2, Man1a2, Itfg1, Glcci1, Terb2, Fap, Cdc37l1, Mbnl1,
Ube2i, Vapa, Tmem161a, Map2, Cib1, Nck2, Arfip1, Wdr44, Tmem181a, Foxn2, Cpsf6, Fndc3b, Atp6v1h, Nfia, Abcc4, Acvr1, Rlim, Slc4a7, Tll2, Sec24a, Fbxl20, Vopp1, Cbx2, Plcxd3, Dpy19l1,
Rarg, Rasgef1b, Spock3, Usp48, Ier5, Polr3g, Tex2, Elavl4, Snx27, Ppp2r1b, Strip1, Amotl1, Rab38, Son, Cracd, Rfx2, Fkbp3, Cars1, Abat, Ube2r2, Golga1, Cyb561, Parp16, Sema3a, Cnot9,
Ccdc117, Tpm4, Efr3a, Eml1, Col13a1, Eed, Ptprz1, Rab8a, Usp47, Mat2a, Marchf6, Nhsl3, Plekha1, Tbpl1, Ppp3cb, Brd10, Map3k5, Slc6a6, Atf1, Lcorl, Tsc22d2, Ube2ql1, Scgb3a2, Nrep, Capn7,
Galnt3, Mapk8, Trps1, Dazl, Mafg, Bahd1, Ell2, BC037034, Ranbp9, Psme3, Wbp1l, Brd1, Zeb2, Epb41l4b, Nufip2, Tia1, Rev3l, Tmub2, Actn1, Yod1, Wtip, Sos1, Klf9, Amotl2, E2f3,
Gpm6b, Sec23b, Pum1, Tspan33, Grhl2, Selenoi, Septin7, Otud4, Trim24, Slc5a11, Tusc3, Atp2b2, Ano4, Nrip1, Pip5k1b, Xpo1, Arfgef1, Stc1, Vat1, B4galt6, Crk, Bpifc, Bcl2l13, Rev1, Ankra2,
Rad23b, Ddah1, Ddx46, Stx2, Pde7a, Ube2v2, Tex13b, Snhg11, Fubp1, Dennd10, Lats2, Capza1, Fosl2, Nav3, Synj2, Bdnf, Samd4, Map3k1, Kpna6, Stxbp5, Satb2, Rnf152, Eya2, Nf1, Lrch3,
Plekho2, Slc35a3, Kctd9, Vim, Pptc7, Pknox2, Cand1, Sema6d, Calu, Rnf169, Slc36a1, Lrrc40, Cntn2, Rgl2, Omg, Insig2, Hbs1l, Ap4b1, Large1, Tmod3, Bnc1, Brap, Acp2, Ncald, Ino80d,
Sox3, Nfat5, Dolpp1, Rapgef4, Hnrnpa3, Unkl, Apba1, Nalf1, Ypel5, Ano5, Mitd1, Irx4, Cyb5b, Pcdh17, Hectd2, Eif5a2, Ndel1, Bltp3a, Slc6a15, Col9a3, Exoc4, Larp1b, Myh11, Epb41l3, Vat1l,
Hoxb8, Cbfb, Sqle, Rasal2, Cth, Spty2d1, Pawr, Rbfox1, Maf, Pitpnm2, Doc2a, Gria2, Adamts6, Gper1, Ttbk1, Slc35f3, Adra2a, Pbrm1, Fam43a, Nkain2, Adamts3, Tvp23b, Fbxo28, Bcl7c, Dag1,
Tcp11l1, Yaf2, Neurod1, Wasl, BC021891, Gskip, Sypl1, Rbm15, Pdss1, Narf, Sel1l3, Etaa1, Svep1, Ppp1r12a, Peak1, Itgb3, Col15a1, Mfsd6, Vkorc1l1, Sap30, Lclat1, Gphb5, Trappc3, Actl6a, Pnkd,
Rnf138, Psd3, Foxo3, Arid1a, Tbc1d10b, Ark2c, Brwd3, Ahcyl1, Bcl11a, Marchf1, Mta1, Odz2, Ddx19b, Arid5b, Grb10, Nefl, Map2k4, Defb42, Ppp3ca, Prune2, Hnrnpul2, Rnf157, Smim14, Fnbp1, Josd1,
Tdg, BC003266, Adrb1, Notch1, Rgs8, Magi3, Marchf4, Rgs2, Adgra2, Ceacam1, Adam12, Ptgfr, Txlnb, Rasd1, Reep3, Nid1, Ap3s1, Sp4, Pcdh20, Rad54l, Adam22, Foxp4, Swt1, Onecut2, Larp4,
Tmem87a, Kif16b, Mab21l1, Zfp507, Sec61a2, Zfc3h1, Atp8a1, Rmnd5a, Sbf1, Nmu, Zdhhc20, Socs6, Dlgap4, Nop9, Sox12, Pcnx2, Pggt1b, Sptssb, Slc38a4, Slc35d3, Fkbp14, Per2, Mia2, Pik3r2, Tspan32,
Grm3, Ptprd, Arl8b, Adamts9, Frmpd4, Mier3, Ccnk, Stac, Scn1a, Fam110b, Ypel2, Tmcc1, Trip12, P4ha2, Rab15, Timp3, Ccndbp1, Akap14, Pls3, Snai1, Phip, Zbtb41, Efna3, Sik3, Hdac9,
Drd1, Gpr45, Sv2b, Ptbp2, Pcp4, Itga9, Cdh20, Gclc, Zfp518a, Lnpk, Hnrnpm, Lin28a, Csnk1a1, Pheta1, Kif21b, Srgap3, Pitpnc1, Gpkow, Eml4, Snx33, Lepr, Vcp, Zfp420, Abcc5, Eaf1,
Ca10, Limch1, Cimap1b, Pgm2, Capn5, Med12l, Zmynd8, Itpk1, Zfp608, Rnf2, Ikzf2, Slc12a6, Fbxo34, Snx18, Irs4, Slc6a9, Trio, Gja1, Matr3, Cecr2, Rab5if, Adra2b, Mtdh, Taok1, Atxn1,
Ednrb, Rimklb, Ugt8a, Galnt7, Fhod3, Sec23a, Lgi1, Khnyn, Atp6v1c1, Pdcd10, Odz3, Myh10, Abcd2, Tor1b, Polr3e, Pcgf5, Dad1, Rundc3b, Ccdc160, Mast4, Nagpa, Camk2n1, Camk2n2, Nuak1, Cmpk2,
Abi2, Zbtb44, P4ha1, Bcl2, Skil, Jak1, Stk38l, Unc5c, Dtna, Mbnl3, Trpc4, Rfx6, Kctd8, Mmd, Pax3, Atp2a2, Kcna4, Nell2, Calb2, Nrbp1, Nudt16l1, Dnm1l, Reep1, Pou4f2, Cacna1d,
Tnrc6a, Rnd3, Rtl6, Fxr1, Sall4, Bsn, Znrf1, Mlxip, Chl1, Rassf10, B3galnt2, Ybx3, Scamp1, Camta1, Rps6ka5, Nkx2-2, Lactb, Dnajc13, Hlx, Ppp3r1, Chd9, Dll4, Vamp3, Ccdc71l, Ppp1r13l,
Gfpt2, Tcfl5, Elfn2, Vps35, Scara5, Dab1, Sec62, Ppp4r4, Wdr82, Bcl11b, Jdp2, Chst2, Ehbp1, Phf20, Mybl2, Lrch2, Ppfia2, Serpine1, Peli2, Cog3, Kcnc2, Itsn1, Nadk, Nedd4, Mical2,
Atp2b1, Ntng1, Stag2, Csk, Gigyf1, Alpk3, Tspan2, Cnr1, Frk, Adgrl3, Ncbp1, Stim2, Epc2, Slc25a14, Smim41, Ranbp10, Samtor, Dennd5b, Arid4b, Dstyk, Picalm, Rasgef1a, Lrrc28, Slc38a2, Edc3,
Rpia, Arl4c, Rap1b, Ssx2ip, Mier2, Runx2, Wipf1, Pdcd5, Actc1, Mboat1, Zfp644, Lin7c, Ptpn2, Baz2b, Itga8, Irf2bpl, Gjc2, Cracdl, Nr3c2, Snx16, M1ap, Ttc14, Sirt1, Vps33a, Cnot6,
Nt5e, Tmem170, Dsc2, Extl2, Aff4, Tcf4, Cyria, Spin4, Klf12, Brdt, Coq3, Klf14, Cldn19, Mex3c, Bend3, Me1, Foxd1, Col12a1, Rarb, Ncs1, Slc10a7, Nfatc3, Dmd, Kremen1, Gpcpd1,
Rasa1, Ssbp2, Epg5, Lrrc17, Scn3a, Adra1d, Rhebl1, Spcs3, Nsd1, Vps26b, Six1, Hspa5, Syngr3, Scyl3, Pdgfrb, Ifnar2, Bcor, Dnmt3a, Zfp521, Rock2, Ptgfrn, Pon2, Ccdc97, Zfp704, Phtf2,
Csmd3, Pfn2, Zbtb7a, Cpeb2, Myo9b, Twf1, Cntd1, Htr4, Skida1, Rab23, Tsga10, Ankhd1, Kmt2c, Adam11, Trpm7, Cadps, Bean1, Clock, Fbxo32, Skp2, Erlin1, Ncam2, Oxtr, Stat3, Eif1ad7,
Qdpr, Rwdd4a, Six4, A530006G24Rik, Kpna3, Fam13a, Fhip2a, Klhl15, Dcx, Ncor2, Dpysl2, Camk2d, Mims2, Ywhaz, Ado, Rnf44, Rnf122, Tasp1, Sox9, Ap4e1, Prkaa2, Foxb1, Tubgcp3, Gldc, Hoxb4,
Abl1, Sec24d, Piga, Trim36, Mical1, Gigyf2, Baz1a, Edn2, Tmem121, Braf, Ago1, Naa38, Fign, Nap1l5, Arhgef6, Slco5a1, Chst1, Map3k12, P2ry4, Chd7, Nup58, Pfdn5, Ube2o, Vdac1, Nova1,
Fbxo42, Got2, Mov10, Mex3b, Desi2, Zic4, Fastkd3, Gnai2, Cntn4, Fa2h, Ivns1abp, Prlr, Ppargc1b, Usp14, Fam20b, Atl2, Crmp1, Nsg1, Cops7b, Tbc1d5, B4galt1, Frzb, B4galt5, Cog2, Lrrc36,
Pafah1b2, Ramp3, Ctdspl2, Ube2t, Pip4k2b, Meis2, Phf13, Nedd4l, Lpgat1, Cxcl17, Snx6, Kmt2a, Ppp1r14c, BC031353, Wfdc12, Nipal1, Fbxw2, Phf6, Mthfd1l, Gabra5, Rbm28, Kdm3a, Septin8, Ppm1d, Chka,
Smad1, Eea1, Kctd3, Piezo2, Acap2, Nol4l, Pcdh10, Ap2a1, Miga1, Tbl1xr1, Atp8b1, Fam199x, Marcks, Bnip3l, Exo5, Sema6b, Sorcs3, Kras, Wdr7, Neurod6, Ddit4, B3gnt5, Slc35a5, Pls1, Lrfn2,
Hycc2, Mettl3, Siah2, Cep350, Klhl20, Etl4, Btaf1, Klhdc1, Arhgef3, Smarcd2, Magi2, Tomm5, Pakap, Maml1, Mark3, Slc7a6, Ppip5k2, Ebf3, Ccdc43, Tcf7, Fndc3a, Dcbld1, Rps6ka2, Zfp106, Kalrn,
Tshb, Vip, Ttc39a, Ptbp3, Ccnf, Ide, Arl6ip5, Cblb, Stox2, Cysltr1, Runx1, Timp2, Arl6ip6, Gdnf, Pnn, Lhx9, Pou3f4, Ppa1, Ppp1r9a, Exoc6, Usp49, Hecw1, Rap2a, Cadm2, Edem3,
Ccnjl, Zbtb34, Pappa2, Socs3, Ccdc122, AW555464, Fgd6, Cpne5, Lin28b, Nav1, Mbnl2, Fzd2, Dio2, Igf1r, Cep170, Gcnt2, Mfhas1, Galnt2, Setd5, Rimbp2, Jph4, Rras2, Cirbp, Erc2, Zcchc14,
E2f7, Celf4, Tmeff1, Pnisr, Ip6k3, Rai14, Zfp746, Zswim5, Acvr2a, Rlf, Zfp711, Negr1, Lrrc58, 4921524J17Rik, Irf4, Gtf2a1, Socs1, Herc2, Slc7a11, Plxnc1, Celsr3, Gmeb2, Dleu7, Gnpda1, Lox,
Tex14, Cthrc1, Adam9, Rfx7, Tnfaip8l3, Stag1, Csnk2a1, Klf10, Rprd2, Zfp36l1, Mbtps2, Ncam1, Rnf220, Shoc2
